SMARCC1 (SWI/SNF related BAF chromatin remodeling complex subunit C1) (part 5 of 9)
Homo sapiens, GTRD 20.06

Method: at least one ChIP-seq meta-cluster of the factor in the promoter, -1000 to +100 bp from the transcription start site

Bound genes, continued:
ENSG00000272205 ENSG00000272250 ENSG00000272259 ENSG00000272269 ENSG00000272273 ENSG00000272274 ENSG00000272277 ENSG00000272282 ENSG00000272297 ENSG00000272374 ENSG00000272384 ENSG00000272410 ENSG00000272438 ENSG00000272446 ENSG00000272455 ENSG00000272459 ENSG00000272476 ENSG00000272502 ENSG00000272508 ENSG00000272523 ENSG00000272524 ENSG00000272525 ENSG00000272556 ENSG00000272562 ENSG00000272617
ENSG00000272645 ENSG00000272647 ENSG00000272657 ENSG00000272661 ENSG00000272662 ENSG00000272663 ENSG00000272677 ENSG00000272679 ENSG00000272692 ENSG00000272693 ENSG00000272710 ENSG00000272721 ENSG00000272734 ENSG00000272741 ENSG00000272752 ENSG00000272762 ENSG00000272772 ENSG00000272801 ENSG00000272822 ENSG00000272834 ENSG00000272853 ENSG00000272865 ENSG00000272869 ENSG00000272888 ENSG00000272894
ENSG00000272896 ENSG00000272916 ENSG00000272921 ENSG00000272931 ENSG00000272933 ENSG00000272967 ENSG00000272969 ENSG00000272980 ENSG00000272994 ENSG00000273004 ENSG00000273007 ENSG00000273009 ENSG00000273015 ENSG00000273025 ENSG00000273046 ENSG00000273049 ENSG00000273062 ENSG00000273084 ENSG00000273106 ENSG00000273129 ENSG00000273137 ENSG00000273154 ENSG00000273155 ENSG00000273167 ENSG00000273179
ENSG00000273184 ENSG00000273189 ENSG00000273217 ENSG00000273249 ENSG00000273259 ENSG00000273269 ENSG00000273270 ENSG00000273272 ENSG00000273297 ENSG00000273299 ENSG00000273331 ENSG00000273340 ENSG00000273341 ENSG00000273345 ENSG00000273432 ENSG00000273433 ENSG00000273444 ENSG00000273472 ENSG00000273509 ENSG00000273515 ENSG00000273536 ENSG00000273537 ENSG00000273571 ENSG00000273586 ENSG00000273596
ENSG00000273612 ENSG00000273621 ENSG00000273628 ENSG00000273654 ENSG00000273658 ENSG00000273674 ENSG00000273677 ENSG00000273724 ENSG00000273734 ENSG00000273750 ENSG00000273763 ENSG00000273782 ENSG00000273784 ENSG00000273796 ENSG00000273812 ENSG00000273885 ENSG00000273908 ENSG00000273961 ENSG00000273998 ENSG00000274006 ENSG00000274075 ENSG00000274086 ENSG00000274121 ENSG00000274154 ENSG00000274167
ENSG00000274173 ENSG00000274197 ENSG00000274199 ENSG00000274259 ENSG00000274269 ENSG00000274293 ENSG00000274310 ENSG00000274322 ENSG00000274330 ENSG00000274396 ENSG00000274430 ENSG00000274500 ENSG00000274547 ENSG00000274601 ENSG00000274605 ENSG00000274655 ENSG00000274721 ENSG00000274732 ENSG00000274755 ENSG00000274760 ENSG00000274798 ENSG00000274817 ENSG00000274819 ENSG00000274823 ENSG00000274832
ENSG00000274836 ENSG00000274845 ENSG00000274864 ENSG00000274874 ENSG00000274878 ENSG00000274884 ENSG00000274915 ENSG00000274922 ENSG00000274934 ENSG00000274949 ENSG00000274985 ENSG00000275011 ENSG00000275038 ENSG00000275069 ENSG00000275071 ENSG00000275084 ENSG00000275103 ENSG00000275146 ENSG00000275157 ENSG00000275161 ENSG00000275198 ENSG00000275294 ENSG00000275348 ENSG00000275359 ENSG00000275372
ENSG00000275386 ENSG00000275406 ENSG00000275414 ENSG00000275437 ENSG00000275448 ENSG00000275468 ENSG00000275502 ENSG00000275547 ENSG00000275559 ENSG00000275592 ENSG00000275613 ENSG00000275625 ENSG00000275630 ENSG00000275645 ENSG00000275646 ENSG00000275674 ENSG00000275688 ENSG00000275693 ENSG00000275784 ENSG00000275823 ENSG00000275834 ENSG00000275839 ENSG00000275871 ENSG00000275919 ENSG00000275944
ENSG00000275948 ENSG00000276074 ENSG00000276087 ENSG00000276089 ENSG00000276100 ENSG00000276116 ENSG00000276141 ENSG00000276185 ENSG00000276206 ENSG00000276208 ENSG00000276229 ENSG00000276302 ENSG00000276309 ENSG00000276386 ENSG00000276398 ENSG00000276413 ENSG00000276418 ENSG00000276470 ENSG00000276496 ENSG00000276521 ENSG00000276528 ENSG00000276538 ENSG00000276576 ENSG00000276609 ENSG00000276632
ENSG00000276670 ENSG00000276673 ENSG00000276678 ENSG00000276680 ENSG00000276685 ENSG00000276690 ENSG00000276706 ENSG00000276718 ENSG00000276771 ENSG00000276784 ENSG00000276805 ENSG00000276841 ENSG00000276884 ENSG00000276958 ENSG00000276991 ENSG00000276992 ENSG00000277013 ENSG00000277035 ENSG00000277040 ENSG00000277072 ENSG00000277108 ENSG00000277112 ENSG00000277119 ENSG00000277129 ENSG00000277142
ENSG00000277192 ENSG00000277269 ENSG00000277324 ENSG00000277427 ENSG00000277444 ENSG00000277460 ENSG00000277465 ENSG00000277466 ENSG00000277468 ENSG00000277469 ENSG00000277496 ENSG00000277502 ENSG00000277511 ENSG00000277524 ENSG00000277542 ENSG00000277563 ENSG00000277565 ENSG00000277577 ENSG00000277583 ENSG00000277599 ENSG00000277602 ENSG00000277653 ENSG00000277689 ENSG00000277694 ENSG00000277746
ENSG00000277752 ENSG00000277755 ENSG00000277764 ENSG00000277782 ENSG00000277809 ENSG00000277830 ENSG00000277831 ENSG00000277916 ENSG00000277922 ENSG00000277957 ENSG00000277966 ENSG00000277967 ENSG00000277968 ENSG00000277981 ENSG00000277986 ENSG00000277994 ENSG00000278004 ENSG00000278009 ENSG00000278013 ENSG00000278020 ENSG00000278026 ENSG00000278041 ENSG00000278050 ENSG00000278072 ENSG00000278077
ENSG00000278102 ENSG00000278144 ENSG00000278200 ENSG00000278217 ENSG00000278234 ENSG00000278287 ENSG00000278292 ENSG00000278324 ENSG00000278334 ENSG00000278382 ENSG00000278388 ENSG00000278400 ENSG00000278448 ENSG00000278451 ENSG00000278482 ENSG00000278513 ENSG00000278526 ENSG00000278643 ENSG00000278708 ENSG00000278752 ENSG00000278778 ENSG00000278802 ENSG00000278822 ENSG00000278863 ENSG00000278874
ENSG00000278880 ENSG00000278887 ENSG00000278891 ENSG00000278896 ENSG00000278898 ENSG00000278901 ENSG00000278905 ENSG00000278908 ENSG00000278915 ENSG00000278918 ENSG00000278922 ENSG00000278928 ENSG00000278934 ENSG00000278938 ENSG00000278941 ENSG00000278952 ENSG00000278953 ENSG00000278963 ENSG00000278965 ENSG00000278966 ENSG00000278973 ENSG00000278977 ENSG00000278980 ENSG00000278982 ENSG00000278986
ENSG00000278987 ENSG00000278991 ENSG00000278993 ENSG00000278999 ENSG00000279004 ENSG00000279015 ENSG00000279019 ENSG00000279022 ENSG00000279025 ENSG00000279029 ENSG00000279031 ENSG00000279034 ENSG00000279035 ENSG00000279040 ENSG00000279048 ENSG00000279059 ENSG00000279061 ENSG00000279063 ENSG00000279065 ENSG00000279066 ENSG00000279068 ENSG00000279069 ENSG00000279075 ENSG00000279086 ENSG00000279093
ENSG00000279109 ENSG00000279114 ENSG00000279121 ENSG00000279122 ENSG00000279123 ENSG00000279133 ENSG00000279135 ENSG00000279137 ENSG00000279140 ENSG00000279144 ENSG00000279152 ENSG00000279160 ENSG00000279161 ENSG00000279164 ENSG00000279174 ENSG00000279180 ENSG00000279183 ENSG00000279198 ENSG00000279212 ENSG00000279221 ENSG00000279227 ENSG00000279235 ENSG00000279243 ENSG00000279253 ENSG00000279257
ENSG00000279259 ENSG00000279267 ENSG00000279271 ENSG00000279275 ENSG00000279283 ENSG00000279289 ENSG00000279300 ENSG00000279302 ENSG00000279306 ENSG00000279320 ENSG00000279322 ENSG00000279329 ENSG00000279334 ENSG00000279340 ENSG00000279344 ENSG00000279352 ENSG00000279354 ENSG00000279362 ENSG00000279363 ENSG00000279368 ENSG00000279369 ENSG00000279376 ENSG00000279378 ENSG00000279393 ENSG00000279394
ENSG00000279401 ENSG00000279407 ENSG00000279409 ENSG00000279410 ENSG00000279412 ENSG00000279422 ENSG00000279423 ENSG00000279425 ENSG00000279430 ENSG00000279431 ENSG00000279446 ENSG00000279450 ENSG00000279459 ENSG00000279469 ENSG00000279472 ENSG00000279476 ENSG00000279489 ENSG00000279491 ENSG00000279498 ENSG00000279504 ENSG00000279518 ENSG00000279519 ENSG00000279520 ENSG00000279522 ENSG00000279531
ENSG00000279539 ENSG00000279541 ENSG00000279544 ENSG00000279572 ENSG00000279576 ENSG00000279581 ENSG00000279584 ENSG00000279590 ENSG00000279591 ENSG00000279601 ENSG00000279602 ENSG00000279605 ENSG00000279609 ENSG00000279613 ENSG00000279617 ENSG00000279619 ENSG00000279620 ENSG00000279629 ENSG00000279631 ENSG00000279637 ENSG00000279641 ENSG00000279644 ENSG00000279650 ENSG00000279660 ENSG00000279663
ENSG00000279671 ENSG00000279672 ENSG00000279673 ENSG00000279683 ENSG00000279686 ENSG00000279689 ENSG00000279691 ENSG00000279692 ENSG00000279696 ENSG00000279698 ENSG00000279699 ENSG00000279703 ENSG00000279704 ENSG00000279708 ENSG00000279711 ENSG00000279719 ENSG00000279735 ENSG00000279742 ENSG00000279747 ENSG00000279748 ENSG00000279752 ENSG00000279753 ENSG00000279758 ENSG00000279764 ENSG00000279766
ENSG00000279771 ENSG00000279775 ENSG00000279781 ENSG00000279789 ENSG00000279791 ENSG00000279799 ENSG00000279806 ENSG00000279809 ENSG00000279815 ENSG00000279821 ENSG00000279825 ENSG00000279827 ENSG00000279840 ENSG00000279841 ENSG00000279845 ENSG00000279853 ENSG00000279859 ENSG00000279862 ENSG00000279865 ENSG00000279872 ENSG00000279877 ENSG00000279878 ENSG00000279879 ENSG00000279881 ENSG00000279884
ENSG00000279886 ENSG00000279901 ENSG00000279904 ENSG00000279905 ENSG00000279907 ENSG00000279913 ENSG00000279921 ENSG00000279925 ENSG00000279935 ENSG00000279939 ENSG00000279962 ENSG00000279977 ENSG00000279983 ENSG00000279988 ENSG00000279992 ENSG00000280003 ENSG00000280010 ENSG00000280014 ENSG00000280017 ENSG00000280022 ENSG00000280028 ENSG00000280032 ENSG00000280035 ENSG00000280040 ENSG00000280042
ENSG00000280046 ENSG00000280050 ENSG00000280057 ENSG00000280060 ENSG00000280073 ENSG00000280088 ENSG00000280104 ENSG00000280105 ENSG00000280110 ENSG00000280113 ENSG00000280120 ENSG00000280122 ENSG00000280129 ENSG00000280132 ENSG00000280138 ENSG00000280139 ENSG00000280140 ENSG00000280151 ENSG00000280152 ENSG00000280153 ENSG00000280155 ENSG00000280157 ENSG00000280161 ENSG00000280163 ENSG00000280167
ENSG00000280177 ENSG00000280178 ENSG00000280186 ENSG00000280187 ENSG00000280194 ENSG00000280205 ENSG00000280211 ENSG00000280212 ENSG00000280215 ENSG00000280217 ENSG00000280219 ENSG00000280221 ENSG00000280225 ENSG00000280229 ENSG00000280233 ENSG00000280247 ENSG00000280252 ENSG00000280262 ENSG00000280265 ENSG00000280277 ENSG00000280284 ENSG00000280295 ENSG00000280302 ENSG00000280303 ENSG00000280304
ENSG00000280310 ENSG00000280311 ENSG00000280320 ENSG00000280326 ENSG00000280329 ENSG00000280331 ENSG00000280340 ENSG00000280344 ENSG00000280351 ENSG00000280352 ENSG00000280354 ENSG00000280357 ENSG00000280359 ENSG00000280362 ENSG00000280365 ENSG00000280367 ENSG00000280379 ENSG00000280380 ENSG00000280392 ENSG00000280400 ENSG00000280406 ENSG00000280407 ENSG00000280414 ENSG00000280416 ENSG00000280417
ENSG00000280420 ENSG00000280422 ENSG00000280426 ENSG00000280435 ENSG00000280440 ENSG00000280444 ENSG00000280453 ENSG00000280473 ENSG00000280494 ENSG00000280530 ENSG00000280537 ENSG00000280554 ENSG00000280571 ENSG00000280580 ENSG00000280607 ENSG00000280649 ENSG00000280671 ENSG00000280717 ENSG00000280734 ENSG00000280744 ENSG00000280778 ENSG00000280852 ENSG00000280890 ENSG00000280893 ENSG00000280904
ENSG00000280916 ENSG00000280958 ENSG00000280959 ENSG00000280968 ENSG00000280987 ENSG00000281010 ENSG00000281039 ENSG00000281126 ENSG00000281137 ENSG00000281162 ENSG00000281273 ENSG00000281311 ENSG00000281344 ENSG00000281348 ENSG00000281446 ENSG00000281501 ENSG00000281527 ENSG00000281608 ENSG00000281613 ENSG00000281641 ENSG00000281655 ENSG00000281656 ENSG00000281657 ENSG00000281676 ENSG00000281741
ENSG00000281760 ENSG00000281769 ENSG00000281808 ENSG00000281873 ENSG00000281880 ENSG00000282100 ENSG00000282199 ENSG00000282206 ENSG00000282278 ENSG00000282381 ENSG00000282413 ENSG00000282527 ENSG00000282682 ENSG00000282718 ENSG00000282728 ENSG00000282804 ENSG00000282827 ENSG00000282836 ENSG00000282840 ENSG00000282870 ENSG00000282897 ENSG00000282907 ENSG00000282949 ENSG00000282988 ENSG00000282995
ENSG00000282996 ENSG00000283000 ENSG00000283023 ENSG00000283064 ENSG00000283108 ENSG00000283142 ENSG00000283143 ENSG00000283147 ENSG00000283151 ENSG00000283155 ENSG00000283156 ENSG00000283162 ENSG00000283186 ENSG00000283189 ENSG00000283196 ENSG00000283201 ENSG00000283208 ENSG00000283219 ENSG00000283224 ENSG00000283228 ENSG00000283233 ENSG00000283234 ENSG00000283245 ENSG00000283251 ENSG00000283257
ENSG00000283263 ENSG00000283265 ENSG00000283269 ENSG00000283299 ENSG00000283312 ENSG00000283321 ENSG00000283332 ENSG00000283352 ENSG00000283354 ENSG00000283376 ENSG00000283390 ENSG00000283402 ENSG00000283403 ENSG00000283411 ENSG00000283430 ENSG00000283440 ENSG00000283451 ENSG00000283472 ENSG00000283485 ENSG00000283515 ENSG00000283525 ENSG00000283528 ENSG00000283529 ENSG00000283533 ENSG00000283549
ENSG00000283563 ENSG00000283580 ENSG00000283590 ENSG00000283618 ENSG00000283619 ENSG00000283623 ENSG00000283625 ENSG00000283627 ENSG00000283635 ENSG00000283657 ENSG00000283659 ENSG00000283663 ENSG00000283669 ENTPD1-AS1 ENTPD2 ENTPD3 ENTPD3-AS1 ENTPD4 ENTPD5 ENTPD6 ENTPD7 ENTPD8 ENTR1 ENTREP1 ENTREP2
ENTREP3 ENY2 EOGT EOLA1 EOLA1-DT EOLA2 EOLA2-DT EOMES EP300 EP300-AS1 EP400 EP400P1 EPAS1 EPB41 EPB41L1 EPB41L2 EPB41L3 EPB41L4A EPB41L4A-DT EPB41L4B EPB41L5 EPC1 EPC1-AS1 EPC2 EPCAM
EPCIP-AS1 EPDR1 EPG5 EPGN EPHA1 EPHA1-AS1 EPHA10 EPHA2 EPHA3 EPHA4 EPHA5 EPHA5-AS1 EPHA6 EPHA7 EPHA8 EPHB1 EPHB2 EPHB3 EPHB4 EPHB6 EPHX1 EPHX2 EPHX3 EPHX4 EPIC1
EPM2A EPM2A-DT EPM2AIP1 EPN1 EPN2 EPN2-AS1 EPN3 EPO EPOP EPOR EPPIN EPPK1 EPRS1 EPS15 EPS15-AS1 EPS15L1 EPS8 EPS8L1 EPS8L2 EPS8L3 EPSTI1 EPX ERAL1 ERAP1 ERAP2
ERBB2 ERBB3 ERBB4 ERBIN ERC1 ERC2 ERCC1 ERCC2 ERCC3 ERCC4 ERCC5 ERCC6 ERCC6L ERCC6L2 ERCC6L2-AS1 ERCC8 EREG ERF ERFE ERG ERG28 ERGIC1 ERGIC2 ERGIC3 ERH
ERI1 ERI2 ERI3 ERICH1 ERICH3 ERICH3-AS1 ERICH6 ERICH6-AS1 ERLEC1 ERLIN1 ERLIN2 ERLN ERMAP ERMARD ERMN ERMP1 ERN1 ERN2 ERO1A ERO1B ERP27 ERP29 ERP44 ERRFI1 ERV3-1
ERVE-5 ERVFRD-1 ERVK3-1 ERVMER34-1 ERVW-1 ESAM ESAM-AS1 ESCO1 ESCO2 ESD ESF1 ESM1 ESPL1 ESPN ESPNL ESR1 ESR2 ESRP1 ESRP2 ESRRA ESRRB ESRRG ESS2 ESYT1 ESYT2
ESYT3 ETAA1 ETF1 ETFA ETFB ETFBKMT ETFDH ETFRF1 ETHE1 ETNK1 ETNK1-DT ETNK2 ETNPPL ETS1 ETS1-AS1 ETS2 ETV1 ETV2 ETV3 ETV3L ETV4 ETV5 ETV6 ETV7 EVA1A
EVA1A-AS EVA1B EVA1C EVC EVC2 EVI2A EVI2B EVI5 EVI5L EVL EVPL EVPLL EVX1 EVX1-AS EWSAT1 EWSR1 EWSR1P2 EXD1 EXD2 EXD3 EXO1 EXO5 EXOC1 EXOC1L EXOC2
EXOC3 EXOC3L1 EXOC3L4 EXOC4 EXOC5 EXOC6 EXOC6B EXOC7 EXOC8 EXOG EXOSC1 EXOSC10 EXOSC2 EXOSC3 EXOSC4 EXOSC5 EXOSC6 EXOSC7 EXOSC8 EXOSC8P1 EXOSC9 EXPH5 EXT1 EXT2 EXTL1
EXTL2 EXTL3 EXTL3-AS1 EYA1 EYA2 EYA3 EYA4 EYS EZH1 EZH2 EZR EZR-AS1 F11 F11-AS1 F11R F12 F13A1 F13B F2 F2R F2RL1 F2RL2 F2RL3 F3 F5
F7 F8 FA2H FAABTP FAAH FAAH2 FAAP100 FAAP20 FAAP24 FABP1 FABP2 FABP3 FABP4 FABP5 FABP5P3 FABP5P5 FABP6 FADD FADS1 FADS2 FADS3 FAF1 FAF2 FAH FAHD1
FAHD2A FAHD2B FAIM FAIM2 FALEC FAM107A FAM107B FAM110A FAM110B FAM110C FAM111A FAM111A-DT FAM111B FAM114A1 FAM114A2 FAM117A FAM117B FAM120A FAM120AOS FAM120B FAM120C FAM124A FAM131A FAM131B FAM131B-AS2
FAM131C FAM133A FAM133B FAM133GP FAM135A FAM135A-AS1 FAM135B FAM13A FAM13B FAM13C FAM149A FAM149B1 FAM151B FAM151B-DT FAM156A FAM157A FAM157D FAM161A FAM161B FAM162A FAM162B FAM163A FAM163B FAM167A FAM167B
FAM168A FAM168B FAM169A FAM169BP FAM171A1 FAM171A2 FAM171B FAM174A FAM174A-DT FAM174B FAM174C FAM177B FAM178B FAM181B FAM184A FAM184B FAM185A FAM186A FAM187A FAM193A FAM193B FAM199X FAM204A FAM20A FAM20B
FAM20C FAM216A FAM217B FAM218A FAM219A FAM219B FAM21EP FAM220A FAM221A FAM221B FAM222A FAM222A-AS1 FAM222B FAM225A FAM227A FAM227B FAM228B FAM229A FAM229B FAM230E FAM230J FAM234A FAM234B FAM237A FAM237B
FAM240B FAM240C FAM241A FAM241B FAM24B FAM27C FAM32A FAM3A FAM3B FAM3C FAM3D FAM41C FAM43A FAM43B FAM47E FAM47E-STBD1 FAM50A FAM50B FAM53A FAM53B FAM66B FAM66C FAM76A FAM76B FAM78A
FAM78B FAM81A FAM81B FAM86B1 FAM86B2 FAM86B2-DT FAM86B3P FAM86C1P FAM86C2P FAM86DP FAM86EP FAM86FP FAM86GP FAM86HP FAM86JP FAM86KP FAM87A FAM87B FAM88B FAM89A FAM89B FAM8A1 FAM90A10P FAM91A1 FAM9B
FAN1 FANCA FANCB FANCD2 FANCD2OS FANCE FANCF FANCG FANCI FANCL FANCM FANK1 FANK1-AS1 FAP FAR1 FAR2 FAR2-AS1 FAR2P2 FAR2P3 FARP1 FARP2 FARS2 FARSA FARSB FAS
FASN FASTK FASTKD1 FASTKD2 FASTKD3 FASTKD4 FASTKD5 FAT1 FAT3 FAT4 FAU FAUP4 FAXC FAXDC2 FBF1 FBH1 FBL FBLIM1 FBLL1 FBLN1 FBLN2 FBLN5 FBLN7 FBN1 FBN1-DT
FBN2 FBN3 FBP1 FBRS FBRSL1 FBXL12 FBXL13 FBXL14 FBXL15 FBXL16 FBXL17 FBXL18 FBXL19 FBXL19-AS1 FBXL2 FBXL20 FBXL3 FBXL4 FBXL5 FBXL6 FBXL7 FBXL8 FBXL9P FBXO10 FBXO11
FBXO15 FBXO16 FBXO17 FBXO2 FBXO21 FBXO22 FBXO24 FBXO25 FBXO27 FBXO28 FBXO3 FBXO30 FBXO31 FBXO32 FBXO33 FBXO34 FBXO34-AS1 FBXO36 FBXO38 FBXO39 FBXO4 FBXO40 FBXO41 FBXO42 FBXO43
FBXO44 FBXO45 FBXO46 FBXO48 FBXO5 FBXO6 FBXO7 FBXO8 FBXO9 FBXW11 FBXW11P1 FBXW2 FBXW4 FBXW5 FBXW7 FBXW7-AS1 FBXW8 FBXW9 FCAMR FCER1A FCER1G FCER2 FCF1 FCF1P10 FCGR1A
FCGR1BP FCGR1CP FCGR2A FCGRT FCHO1 FCHO2 FCHSD1 FCHSD2 FCMR FCRL1 FCRL3-AS1 FCRL4 FCRL5 FCRL6 FCRLA FCRLB FCSK FDFT1 FDPS FDPSP9 FDX1 FDX2 FDXACB1 FDXR FECH
FEM1A FEM1B FEM1C FEN1 FENDRR FER FER1L4 FER1L6-AS1 FERMT1 FERMT2 FERMT3 FERRY3 FES FEV FEZ2 FEZF1 FEZF1-AS1 FEZF2 FFAR2 FFAR3 FFAR4 FGA FGB FGD1 FGD2
FGD3 FGD4 FGD5 FGD5-AS1 FGD6 FGF1 FGF10 FGF10-AS1 FGF11 FGF12 FGF12-AS2 FGF13 FGF13-AS1 FGF14 FGF14-AS2 FGF14-IT1 FGF18 FGF19 FGF2 FGF20 FGF21 FGF22 FGF4 FGF5 FGF7
FGF8 FGF9 FGFBP2 FGFBP3 FGFBP3-AS1 FGFR1 FGFR1OP2 FGFR2 FGFR3 FGFR3P6 FGFR4 FGFRL1 FGGY FGL1 FGR FH FHAD1 FHAD1-AS1 FHDC1 FHIP1A FHIP1A-DT FHIP1B FHIP2A FHIP2B FHIT
FHL1 FHL1P1 FHL2 FHL3 FHOD1 FHOD3 FIBCD1 FIBIN FIBP FICD FIG4 FIGLA FIGN FIGNL1 FIGNL2-DT FILIP1 FILIP1L FILNC1 FIP1L1 FIRRE FIRRM FIS1 FITM2 FIZ1 FJX1
FKBP10 FKBP11 FKBP14 FKBP15 FKBP1A FKBP1B FKBP2 FKBP3 FKBP4 FKBP5 FKBP7 FKBP8 FKBP9 FKBPL FKRP FKTN FKTN-AS1 FLACC1 FLAD1 FLCN FLG-AS1 FLI1 FLII FLJ13224 FLJ16779
FLJ20712 FLJ30679 FLJ33534 FLJ38576 FLJ46284 FLNA FLNB FLNB-AS1 FLNC FLNC-AS1 FLOT1 FLOT2 FLRT2 FLRT2-AS1 FLRT3 FLT1 FLT1P1 FLT3 FLT3LG FLT4 FLVCR1 FLVCR1-DT FLVCR2 FLYWCH1 FLYWCH2
FMC1 FMC1-LUC7L2 FMN1 FMN2 FMNL1 FMNL2 FMNL3 FMO1 FMO4 FMO5 FMO9P FMOD FMR1 FMR1-AS1 FN1 FN3K FN3KRP FNBP1 FNBP1L FNBP4 FNDC1 FNDC10 FNDC11 FNDC3A FNDC3B
FNDC4 FNDC5 FNDC7 FNIP1 FNIP2 FNTA FNTB FO704657.1 FOCAD FOCAD-AS1 FOLH1 FOLR1 FOLR1-AS1 FOLR2 FOLR3 FOS FOSB FOSL1 FOSL2 FOSL2-AS1 FOXA1 FOXA3 FOXC1 FOXC2 FOXD1
FOXD2-AS1 FOXD3 FOXD3-AS1 FOXE1 FOXF1 FOXF2 FOXG1 FOXH1 FOXI3 FOXJ1 FOXJ2 FOXJ3 FOXK1 FOXK2 FOXL1 FOXL2 FOXL2NB FOXM1 FOXN2 FOXN3 FOXN3-AS1 FOXN4 FOXO1 FOXO1B FOXO3
FOXO4 FOXP1 FOXP2 FOXP4 FOXP4-AS1 FOXQ1 FOXRED1 FOXRED2 FOXS1 FP565171.1 FPGS FPGT FPGT-TNNI3K FPR1 FPR2 FPR3 FRA10AC1 FRAS1 FRAT1 FRAT2 FREM1 FREM2 FREM3 FRG1 FRG1-DT
FRG1BP FRG1CP FRG1HP FRG1JP FRK FRMD1 FRMD3 FRMD3-AS1 FRMD4A FRMD4B FRMD5 FRMD6 FRMD6-AS1 FRMD8 FRMPD1 FRMPD2 FRMPD4 FRRS1 FRS2 FRS3 FRY FRYL FRZB FSAF1 FSBP
FSCN1 FSCN2 FSCN3 FSD1 FSD1L FSD2 FSIP1 FSIP2 FST FSTL1 FSTL3 FSTL4 FSTL5 FTCD FTCDNL1 FTH1 FTL FTLP10 FTLP8 FTO FTSJ1 FTSJ3 FTX FUBP1 FUBP3
FUCA1 FUCA2 FUNDC1 FUNDC2 FUOM FURIN FUS FUT1 FUT3 FUT4 FUT5 FUT6 FUT8 FUZ FXN FXNP2 FXR1 FXR2 FXYD1 FXYD2 FXYD3 FXYD5 FXYD6 FXYD6-AS1 FXYD6-FXYD2
FXYD7 FYB1 FYB2 FYCO1 FYN FYRD1 FYTTD1 FZD1 FZD10 FZD10-AS1 FZD2 FZD3 FZD4 FZD4-DT FZD5 FZD6 FZD7 FZD8 FZD9 FZR1 G0S2 G2E3 G3BP1 G3BP2 G6PC3
G6PD GAA GAB1 GAB2 GAB3 GABARAP GABARAPL1 GABARAPL2 GABBR1 GABBR2 GABPA GABPB1 GABPB2 GABRA1 GABRA5 GABRB3 GABRD GABRE GABRG3 GABRP GABRR1 GABRR2 GACAT2 GAD1 GAD2
GADD45A GADD45B GADD45G GADD45GIP1 GADL1 GAK GAL3ST1 GAL3ST4 GALC GALE GALK1 GALK2 GALM GALNS GALNT1 GALNT10 GALNT11 GALNT12 GALNT13 GALNT14 GALNT15 GALNT16 GALNT17 GALNT18 GALNT2
GALNT3 GALNT4 GALNT6 GALNT7 GALNT7-DT GALNT8 GALNT9 GALNTL5 GALNTL6 GALT GAMT GAN GANAB GANC GAP43 GAPDH GAPDHP46 GAPDHP53 GAPLINC GAPT GAPVD1 GAR1 GAR1-DT GAREM1 GAREM2
GARIN2 GARIN3P1 GARIN4 GARIN5A GARNL3 GARRE1 GARS1 GART GAS1 GAS1RR GAS2 GAS2L1 GAS2L3 GAS5 GAS6 GAS6-DT GAS7 GASK1A GASK1B GASK1B-AS1 GATA2 GATA3 GATA3-AS1 GATA4 GATA5
GATA6 GATA6-AS1 GATAD1 GATAD2A GATAD2B GATB GATC GATD1 GATD1-DT GATM GBA1 GBA1LP GBA2 GBE1 GBF1 GBGT1 GBP2 GBP3 GBP5 GBP6 GBX1 GBX2 GBX2-AS1 GCA GCAT
GCAWKR GCC1 GCC2 GCC2-AS1 GCDH GCFC2 GCG GCGR GCH1 GCHFR GCK GCLC GCLM GCM2 GCN1 GCNT1 GCNT2 GCNT2P1 GCNT3 GCOM1 GCSAM GCSH GCSIR GDA GDAP1
GDAP1L1 GDAP2 GDE1 GDF1 GDF11 GDF15 GDF5 GDF6 GDF9 GDI1 GDI2 GDNF GDPD1 GDPD3 GDPD4 GDPD5 GDPGP1 GEM GEMIN2 GEMIN4 GEMIN5 GEMIN6 GEMIN7 GEMIN8 GEN1
GET1 GET3 GET4 GFAP GFER GFI1 GFI1B GFM1 GFM2 GFOD1 GFOD2 GFOD3P GFPT1 GFPT2 GFRA1 GFRA2 GFRA3 GFUS GFY GGA1 GGA2 GGA3 GGACT GGCT GGCTP1
GGCX GGH GGN GGNBP2 GGPS1 GGT1 GGT5 GGT6 GGT7 GGTA1 GGTLC2 GH1 GH2 GHDC GHET1 GHITM GHR GHRHR GHRL GHRLOS GID4 GID8 GIGYF1 GIGYF2 GIHCG
GIMAP1 GIMAP1-GIMAP5 GIMAP2 GIMAP4 GIMAP5 GIMAP6 GIN1 GINM1 GINS1 GINS2 GINS3 GINS4 GIPC1 GIPC2 GIPR GIRGL GIT1 GIT2 GJA1 GJA3 GJA5 GJB2 GJB3 GJB4 GJB7
GJC1 GJC2 GJC3 GJD2 GJD2-DT GK GK5 GKAP1 GKN1 GLA GLB1 GLB1L GLB1L2 GLB1L3 GLCCI1 GLCE GLDC GLDN GLE1 GLG1 GLI1 GLI2 GLI3 GLI4 GLIDR
GLIPR1 GLIPR1L1 GLIPR1L2 GLIPR2 GLIS1 GLIS2 GLIS2-AS1 GLIS3 GLIS3-AS1 GLMN GLMP GLO1 GLOD4 GLOD5 GLP1R GLRA1 GLRA2 GLRB GLRX GLRX2 GLRX3 GLRX3P1 GLRX5 GLS GLS2
GLT8D1 GLT8D2 GLTC1 GLTP GLTPD2 GLUD1 GLUD1P2 GLUD1P3 GLUD2 GLUL GLYAT GLYATL1-AS1 GLYATL2 GLYATL3 GLYCTK GLYR1 GM2A GMCL1 GMDS GMDS-DT GMEB1 GMEB2 GMFB GMFG GMIP
GMNC GMNN GMPPA GMPPB GMPR GMPR2 GMPS GMPSP1 GNA11 GNA12 GNA13 GNA14 GNA14-AS1 GNA15 GNA15-DT GNAI1 GNAI2 GNAI3 GNAL GNAO1 GNAO1-DT GNAQ GNAS GNAS-AS1 GNAT1
GNAT2 GNAZ GNB1 GNB1-DT GNB1L GNB2 GNB4 GNB5 GNE GNG10 GNG11 GNG12 GNG12-AS1 GNG2 GNG3 GNG4 GNG5 GNG5B GNG7 GNGT1 GNL1 GNL2 GNL3 GNL3L GNMT
GNPAT GNPDA1 GNPDA2 GNPNAT1 GNPTAB GNPTG GNRHR2 GNS GOLGA1 GOLGA2 GOLGA2P5 GOLGA3 GOLGA4 GOLGA4-AS1 GOLGA5 GOLGA6A GOLGA7 GOLGA7B GOLGA7B-DT GOLGA8A GOLGA8B GOLGA8H GOLGA8M GOLGB1 GOLIM4
GOLM1 GOLM2 GOLPH3 GOLPH3L GOLT1A GOLT1B GON4L GON7 GOPC GORAB GORAB-AS1 GORASP1 GORASP2 GOSR1 GOSR2 GOT1 GOT1-DT GOT1L1 GOT2 GOT2P3 GPA33 GPAA1 GPALPP1 GPAM GPANK1
GPAT3 GPAT4 GPATCH1 GPATCH11 GPATCH2 GPATCH2L GPATCH3 GPATCH4 GPATCH8 GPBAR1 GPBP1 GPBP1L1 GPC1 GPC1-AS1 GPC2 GPC3 GPC4 GPC5 GPC5-AS1 GPC6 GPC6-AS1 GPCPD1 GPD1 GPD1L GPD2
GPER1 GPHB5 GPHN GPHRA GPHRB GPI GPIHBP1 GPKOW GPLD1 GPM6A GPM6B GPN1 GPN2 GPN3 GPNMB GPR101 GPR107 GPR108 GPR12 GPR132 GPR135 GPR137 GPR137B GPR137C GPR139
GPR141 GPR143 GPR143YP GPR146 GPR15 GPR150 GPR153 GPR155 GPR156 GPR157 GPR158 GPR160 GPR161 GPR162 GPR166P GPR17 GPR171 GPR173 GPR176 GPR176-DT GPR18 GPR180 GPR183 GPR19 GPR199P
GPR20 GPR21 GPR22 GPR26 GPR27 GPR3 GPR34 GPR35 GPR37 GPR37L1 GPR39 GPR4 GPR6 GPR61 GPR62 GPR63 GPR65 GPR68 GPR78 GPR82 GPR83 GPR84 GPR85 GPR87 GPR88
GPR89P GPRASP1 GPRASP3 GPRC5A GPRC5B GPRC5C GPRC5D-AS1 GPRIN1 GPRIN3 GPS1 GPS2 GPS2P2 GPSM1 GPSM2 GPSM3 GPT GPT2 GPX1 GPX4 GPX7 GPX8 GRAMD1A GRAMD1B GRAMD1C GRAMD2B
GRAMD4 GRAP2 GRASLND GRB10 GRB14 GRB2 GRB7 GREB1 GREB1L GREB1L-AS1 GREB1L-DT GREM1 GREM2 GRHL1 GRHL2 GRHL2-DT GRHL3 GRHPR GRIA2 GRIA3 GRIA4 GRID1-AS2 GRID2 GRID2IP GRIFIN
GRIK1-AS3 GRIK2 GRIK3 GRIK4 GRIN1 GRIN2A GRIN2B GRIN2C GRIN3A GRIN3B GRINA GRIP1 GRIP2 GRIPAP1 GRK1 GRK2 GRK3 GRK3-AS1 GRK4 GRK5 GRK6 GRM1 GRM2 GRM3 GRM4
GRM7 GRM7-AS3 GRM8 GRM8-AS1 GRN GRP GRPEL1 GRPEL2 GRPR GRSF1 GRTP1 GRWD1 GS1-204I12.4 GS1-24F4.2 GS1-279B7.1 GSAP GSDMB GSDMC GSDMD GSDME GSE1 GSE1-AS1 GSEC GSG1 GSG1L
GSK3A GSK3B GSK3B-DT GSKIP GSN GSN-AS1 GSPT1 GSPT2 GSR GSS GSTA3 GSTA4 GSTCD GSTK1 GSTM1 GSTM2 GSTM3 GSTM4 GSTO1 GSTO2 GSTO3P GSTP1 GSTZ1 GSX1 GSX2
GTF2A1 GTF2A1-AS1 GTF2A2 GTF2B GTF2E1 GTF2E2 GTF2F1 GTF2F2 GTF2H1 GTF2H2C GTF2H3 GTF2H4 GTF2H5 GTF2I GTF2IP12 GTF2IP15 GTF2IP4 GTF2IRD1 GTF2IRD1P1 GTF2IRD2 GTF3A GTF3C1 GTF3C2 GTF3C2-AS2 GTF3C3
GTF3C4 GTF3C5 GTF3C6 GTPBP1 GTPBP2 GTPBP3 GTPBP4 GTPBP6 GTPBP8 GTSE1 GTSE1-DT GTSF1 GTSF1L GUCA1A GUCA1B GUCA2A GUCD1 GUCY1A1 GUCY1A2 GUCY1B1 GUCY2F GUF1 GUK1 GULP1 GUSB
GUSBP1 GUSBP11 GUSBP12 GUSBP2 GUSBP5 GVQW3 GXYLT1 GXYLT1P5 GXYLT2 GYG1 GYG2 GYG2P2 GYPC GYS1 GZF1 GZMA GZMM GZMOP H1-0 H1-1 H1-10 H1-2 H1-3 H1-4 H1-5
H1-9P H2AC10P H2AC11 H2AC12 H2AC13 H2AC14 H2AC15 H2AC16 H2AC17 H2AC20 H2AC21 H2AC25 H2AC4 H2AC6 H2AC7 H2AC8 H2AC9P H2ACP1 H2AJ H2AX H2AZ1 H2AZ2 H2AZ2-DT H2BC10 H2BC11
H2BC12 H2BC13 H2BC14 H2BC15 H2BC16P H2BC17 H2BC18 H2BC20P H2BC21 H2BC26 H2BC3 H2BC4 H2BC5 H2BC6 H2BC7 H2BC8 H2BC9 H2BP1 H2BP3 H2BP7 H3-3A H3-3B H3C1 H3C10 H3C11
H3C12 H3C13 H3C4 H3C5P H3C6 H3C7 H3C8 H3C9P H3P1 H3P13 H3P3 H3P32 H3P33 H3P41 H3P42 H3P9 H4C1 H4C11 H4C12 H4C16 H4C2 H4C3 H4C4 H4C5 H4C6
H4C8 H4P1 H6PD HAAO HABP2 HABP4 HACD1 HACD2 HACD3 HACD4 HACE1 HACL1 HACL2 HADH HADHA HADHB HAGH HAGHL HAGLR HAL HAMP HAND2 HAND2-AS1 HAO2 HAP1
HAPLN1 HAPLN2 HAPLN3 HAPLN4 HAPSTR1 HAPSTR2 HAR1B HARBI1 HARS1 HARS2 HAS2 HAS2-AS1 HAS3 HASPIN HAT1 HAUS1 HAUS2 HAUS3 HAUS4 HAUS5 HAUS5-DT HAUS6 HAUS7 HAUS8 HAVCR1
HAVCR2 HAX1 HBA1 HBEGF HBM HBP1 HBQ1 HBS1L HBZ HCAR2 HCAR3 HCCS HCCS-DT HCFC1 HCFC1-AS1 HCFC1R1 HCFC2 HCG11 HCG15 HCG18 HCG20 HCG22 HCG25 HCG27 HCG9
HCK HCLS1 HCN1 HCN2 HCN3 HCP5 HCRT HCRTR1 HCST HDAC1 HDAC10 HDAC11 HDAC11-AS1 HDAC2 HDAC3 HDAC4 HDAC4-AS1 HDAC5 HDAC6 HDAC7 HDAC8 HDAC9 HDDC2 HDDC3 HDGF
HDGFL2 HDGFL3 HDHD2 HDHD3 HDHD5 HDHD5-AS1 HDIP1 HDLBP HDX HEATR1 HEATR3 HEATR4 HEATR5A HEATR5A-DT HEATR5B HEATR6 HEBP1 HEBP2 HECA HECTD1 HECTD2 HECTD3 HECTD4 HECW1 HECW1-IT1
HECW2 HECW2-AS1 HEG1 HEIH HELB HELLS HELQ HELT HELZ HELZ2 HEMK1 HEMK2 HENMT1 HEPN1 HERC1 HERC2P2 HERC2P3 HERC3 HERC4 HERC5 HERC6 HERPUD1 HERPUD2 HERPUD2-AS1 HES1
HES2 HES3 HES4 HES5 HES6 HES7 HESX1 HEXA HEXA-AS1 HEXB HEXD HEXIM1 HEXIM2 HEXIM2-AS2 HEY1 HEY2 HEY2-AS1 HEYL HFE HFM1 HGD HGF HGFAC HGH1 HGS
HGSNAT HHAT HHATL HHEX HHIP HHIP-AS1 HHLA2 HIBADH HIBCH HIC1 HIC2 HID1 HIF1A HIF1A-AS3 HIF1AN HIF3A HIGD1A HIGD1AP13 HIGD2A HIGD2B HIKESHI HILPDA HILPDA-AS1 HINFP HINT1
HINT2 HINT3 HIP1 HIP1R HIPK1 HIPK1-AS1 HIPK2 HIPK3 HIRA HIRIP3 HISLA HIST1H3B HIST1H3C HIST2H2AA3 HIST2H2AA4 HIVEP1 HIVEP2 HIVEP3 HJURP HJV HK1 HK2 HK2-DT HK3 HKDC1
HLA-A HLA-B HLA-C HLA-DMA HLA-DMB HLA-DPA1 HLA-E HLA-F HLA-F-AS1 HLA-G HLA-H HLA-K HLA-L HLA-V HLCS HLCS-AS1 HLF HLTF HLTF-AS1 HLX HLX-AS1 HM13 HM13-AS1 HM13-IT1 HMBOX1
HMBS HMCES HMCN1 HMCN2 HMG20A HMG20B HMGA1 HMGA2 HMGA2-AS1 HMGB1 HMGB1P32 HMGB1P35 HMGB1P36 HMGB1P50 HMGB2 HMGB3 HMGB3P21 HMGB3P22 HMGB3P29 HMGB3P31 HMGB3P4 HMGCL HMGCLL1 HMGCR HMGCS1
HMGN1 HMGN1P15 HMGN1P33 HMGN1P6 HMGN1P8 HMGN2 HMGN3 HMGN3-AS1 HMGN4 HMGN5 HMGXB3 HMGXB4 HMMR HMOX1 HMOX2 HMSD HMX1 HMX2 HMX3 HNF1A HNF1A-AS1 HNF1B HNF4A HNF4A-AS1 HNF4G
HNMT HNRNPA0 HNRNPA1 HNRNPA1P45 HNRNPA1P49 HNRNPA1P70 HNRNPA2B1 HNRNPA3 HNRNPA3P8 HNRNPA3P9 HNRNPAB HNRNPC HNRNPD HNRNPDL HNRNPF HNRNPH1 HNRNPH2 HNRNPH3 HNRNPK HNRNPL HNRNPLL HNRNPM HNRNPR HNRNPU HNRNPUL1
HNRNPUL2 HNRNPUL2-BSCL2 HOATZ HOGA1 HOMER1 HOMER2 HOMER3 HOMEZ HOOK1 HOOK2 HOOK3 HOPX HOTAIR HOTAIRM1 HOXA-AS3 HOXA1 HOXA10 HOXA10-AS HOXA10-HOXA9 HOXA11 HOXA11-AS HOXA13 HOXA3 HOXA4 HOXA5
HOXA6 HOXA7 HOXA9 HOXB-AS1 HOXB-AS3 HOXB-AS4 HOXB1 HOXB13 HOXB2 HOXB3 HOXB4 HOXB5 HOXB6 HOXB7 HOXB8 HOXB9 HOXC-AS1 HOXC-AS2 HOXC10 HOXC11 HOXC13 HOXC13-AS HOXC4 HOXC5 HOXC6
HOXC8 HOXC9 HOXD1 HOXD10 HOXD11 HOXD13 HOXD3 HOXD8 HOXD9 HP HP1BP3 HPAT5 HPCA HPCAL1 HPCAL4 HPD HPDL HPF1 HPGD HPGDS HPN HPR HPRT1 HPS1 HPS3
HPS4 HPS5 HPS6 HPSE HPX HR HRAS HRC HRCT1 HRG HRH1 HRH2 HRH3 HRK HROB HS1BP3 HS1BP3-IT1 HS2ST1 HS3ST2 HS3ST3A1 HS3ST3B1 HS3ST4 HS3ST5 HS6ST1 HS6ST2
